Ifitm7
Mus musculus, miEAA, miRTarBase mature

microRNAs (6):
- mmu-miR-329-3p
- mmu-miR-362-3p
- mmu-miR-466f-3p
- mmu-miR-466i-3p
- mmu-miR-466m-3p
- mmu-miR-466o-3p
